Organism: Saccharomyces cerevisiae S288C
Source: Gene Ontology annotations
Aspect: biological process
Evidence codes: IEA electronic annotation

Genes annotated directly (1):
- RTS1 (protein phosphatase 2A regulatory subunit RTS1): involved in, IEA

Further genes annotated to more specific terms (66):
- SPC72 (gamma-tubulin complex subunit SPC72)
- TPD3 (protein phosphatase 2A structural subunit TPD3)
- CEP3 (Cep3p)
- BMH1 (14-3-3 family protein BMH1)
- BIR1 (survivin)
- CHL4 (Chl4p)
- CDC55 (protein phosphatase 2A regulatory subunit CDC55)
- PDS1 (securin)
- DMA1 (ubiquitin-conjugating protein DMA1)
- BUB2 (Bub2p)
- YPI1 (type 1 protein phosphatase-activating protein YPI1)
- SGO1 (Sgo1p)
- MAD3 (Mad3p)
- CDC20 (ubiquitin-protein transferase activating protein CDC20)
- MEC3 (Mec3p)
- DSL1 (Dsl1p)
- KEL1 (Kel1p)
- BUD14 (protein phosphatase regulator BUD14)
- ULP2 (SUMO protease ULP2)
- LTE1 (mitotic regulator LTE1)
- GLC7 (type 1 serine/threonine-protein phosphatase catalytic subunit GLC7)
- CDC7 (serine/threonine protein kinase CDC7)
- BIM1 (microtubule-binding protein BIM1)
- RAD6 (E2 ubiquitin-conjugating protein RAD6)
- MAD2 (spindle checkpoint protein MAD2)
- DDC1 (Ddc1p)
- GAC1 (protein phosphatase regulator GAC1)
- DSF2 (Dsf2p)
- DBF4 (protein serine/threonine kinase activating protein DBF4)
- CTF3 (Ctf3p)
- RAD9 (chromatin-binding protein RAD9)
- TEM1 (Ras family GTPase TEM1)
- BFA1 (Bfa1p)
- MAD1 (coiled-coil domain-containing protein MAD1)
- BRE1 (E3 ubiquitin-protein ligase BRE1)
- AMN1 (Amn1p)
- NET1 (Net1p)
- DPB11 (protein kinase activating protein DPB11)
- DNA2 (bifunctional ATP-dependent DNA helicase/ssDNA endodeoxyribonuclease DNA2)
- KIN4 (putative serine/threonine protein kinase KIN4)
- SLD2 (Sld2p)
- RIE1 (Rie1p)
- SLD3 (Sld3p)
- HOG1 (mitogen-activated protein kinase HOG1)
- DMA2 (ubiquitin-conjugating protein DMA2)
- KAR9 (Kar9p)
- MCK1 (serine/threonine/tyrosine protein kinase MCK1)
- CTF19 (Ctf19p)
- KEL2 (Kel2p)
- MRE11 (MRX complex nuclease subunit)
- BUB3 (Bub3p)
- IBD2 (Ibd2p)
- RAD24 (Rad24p)
- ARP1 (actin-related protein 1)
- POL2 (DNA polymerase epsilon catalytic subunit)
- MPS1 (serine/threonine/tyrosine protein kinase MPS1)
- SWE1 (tyrosine protein kinase SWE1)
- SGS1 (ATP-dependent DNA helicase SGS1)
- BUB1 (protein kinase BUB1)
- CHL1 (DNA helicase)
- BUD2 (GTPase-activating protein BUD2)
- CHK1 (serine/threonine protein kinase CHK1)
- DOT1 (histone methyltransferase DOT1)
- SPC105 (kinetochore-microtubule binding complex subunit SPC105)
- EXO1 (Rad2 family nuclease EXO1)
- MRC1 (chromatin-modulating protein MRC1)

GO term: negative regulation of mitotic cell cycle phase transition
Any process that stops, prevents or reduces the frequency, rate or extent of mitotic cell cycle phase transition.
Identifier: GO:1901991
Synonyms: down regulation of mitotic cell cycle phase transition; down-regulation of mitotic cell cycle phase transition; downregulation of mitotic cell cycle phase transition
Parent terms: is a negative regulation of mitotic cell cycle; is a negative regulation of cell cycle phase transition; is a regulation of mitotic cell cycle phase transition
Regulates: negatively regulates mitotic cell cycle phase transition
Child terms with annotated genes: negative regulation of exit from mitosis (25); negative regulation of G2/M transition of mitotic cell cycle (18); negative regulation of mitotic metaphase/anaphase transition (22); negative regulation of G1/S transition of mitotic cell cycle (7)
